# negative regulation of sodium-dependent phosphate transport

Organism: Rattus norvegicus
Source: Gene Ontology annotations
Aspect: biological process
Evidence codes: ISO sequence orthology

Any process that stops, prevents, or reduces the frequency, rate or extent of sodium-dependent phosphate transport.

Genes annotated directly (1):
- Sfrp4 (secreted frizzled-related protein 4): involved in, ISO

Identifier: GO:2000119
Parent terms: is a negative regulation of transport; is a regulation of sodium-dependent phosphate transport
Regulates: negatively regulates sodium-dependent phosphate transport
